Organism: Caenorhabditis elegans
Source: WormEnrichr library GO Biological Process AutoRIF Predicted zscore
Set type: genes predicted for the term from their co-expression with genes already linked to it

Genes (200):
acr-19, acy-2, alr-1, amt-3, anoh-1, anoh-2, aptf-1, arcp-1, arrd-15, arrd-4, ast-1, bbs-8, bet-2, bug-1, C03B1.6, C09G5.13, C17H11.1, C29H12.6, C41G7.7, cab-1, cah-2, calf-1, cdka-1, cdkl-1, ceh-24,
ceh-31, ceh-57, ceh-6, cest-19, cfz-2, cha-1, chd-7, che-12, che-2, che-7, cka-2, ckk-1, ckr-2, cls-3, cmk-1, coel-1, cpna-5, daf-19, daf-3, daf-37, ddr-2, dgk-3, DH11.5, dmsr-5, dmsr-6,
dop-5, dop-6, dpy-21, drn-1, dyf-1, eri-12, F07A5.4, F10E7.9, F19C6.3, F28E10.1, F37A4.6, F53C3.5, F54C9.7, F57C7.4, fbxa-152, fbxa-222, flp-1, fmil-1, frpr-18, gar-2, gcy-8, glb-16, glb-25, glc-3, glr-3,
gogo-1, gpa-7, gpr-158, H10D18.1, ida-1, igcm-4, inpp-1, inso-1, islo-1, jip-1, jnk-1, K09F5.6, kcnl-1, kcnl-3, kcnl-4, kvs-2, kvs-3, lad-2, ldb-1, lgc-38, lgc-57, lim-4, lin-59, M03C11.1, mab-20,
madd-2, madd-4, marc-5, mec-8, mfsd-6, mgl-3, mig-38, mpz-1, nca-2, ncam-1, ncx-4, ndrr-2, nlr-1, npr-18, npr-2, npr-3, npr-7, npr-9, nrsn-1, nrx-1, nsy-1, olrn-1, pag-3, pde-1, pha-4,
pll-1, pmk-2, prhg-1, ptp-3, pxd-1, qui-1, R02D5.6, R02E12.4, R05G9.5, R10F2.5, rbf-1, rga-6, rgs-3, rgs-6, rig-5, scpl-3, seb-3, ser-3, shw-1, sipa-1, snt-3, sol-1, sprr-1, srd-32, sre-23,
sri-2, srsy-2, sru-14, srw-11, srx-1, srx-81, srx-84, ssr-2, ssu-1, sta-1, sto-2, str-38, sul-2, sulp-1, syd-1, T25B9.3, tbc-8, tbx-2, ten-1, trk-1, trp-2, twk-17, twk-2, tyra-3, ubc-21,
unc-10, unc-14, unc-18, unc-2, unc-30, unc-73, unc-79, vab-15, vab-3, vab-7, VM106R.1, W03G11.4, W05H12.2, xbx-3, Y106G6G.2, Y22D7AL.16, Y53F4B.12, Y54G2A.26, zag-1, zfp-1, zig-5, ZK1307.7, ZK673.11, znf-474, ztf-6

Set: left/right pattern formation (GO:0060972)
